Organism: Homo sapiens
Source: Enrichr library DisGeNET
Set type: genes associated with a disease
Resource: https://www.disgenet.org

Genes (107):
- ACTA1 (actin alpha 1, skeletal muscle)
- AHI1 (Abelson helper integration site 1)
- AIP (AHR interacting HSP90 co-chaperone)
- AKT1 (AKT serine/threonine kinase 1)
- AP1S2 (adaptor related protein complex 1 subunit sigma 2)
- APC2 (APC regulator of Wnt signaling pathway 2)
- ARL13B (ARF like GTPase 13B)
- ARMC9 (armadillo repeat containing 9)
- ARVCF (ARVCF delta catenin family member)
- ASXL1 (ASXL transcriptional regulator 1)
- ASXL2 (ASXL transcriptional regulator 2)
- ATAD3A (ATPase family AAA domain containing 3A)
- ATP7A (ATPase copper transporting alpha)
- B9D1 (B9 domain containing 1)
- BCOR (BCL6 corepressor)
- BRAF (B-Raf proto-oncogene, serine/threonine kinase)
- BRWD3 (bromodomain and WD repeat domain containing 3)
- C12orf57 (chromosome 12 open reading frame 57)
- CAMTA1 (calmodulin binding transcription activator 1)
- CC2D2A (coiled-coil and C2 domain containing 2A)
- CCDC174 (coiled-coil domain containing 174)
- CEP104 (centrosomal protein 104)
- CEP120 (centrosomal protein 120)
- CEP290 (centrosomal protein 290)
- CEP41 (centrosomal protein 41)
- CHAMP1 (chromosome alignment maintaining phosphoprotein 1)
- CHRNB1 (cholinergic receptor nicotinic beta 1 subunit)
- CHRNE (cholinergic receptor nicotinic epsilon subunit)
- CHRNG (cholinergic receptor nicotinic gamma subunit)
- COMT (catechol-O-methyltransferase)
- CPLANE1 (ciliogenesis and planar polarity effector complex subunit 1)
- CSPP1 (centrosome and spindle pole associated protein 1)
- EBF3 (EBF transcription factor 3)
- EIF2S3 (eukaryotic translation initiation factor 2 subunit gamma)
- EYA1 (EYA transcriptional coactivator and phosphatase 1)
- FBN1 (fibrillin 1)
- FGF3 (fibroblast growth factor 3)
- FMR1 (fragile X messenger ribonucleoprotein 1)
- GFPT1 (glutamine--fructose-6-phosphate transaminase 1)
- GP1BB (glycoprotein Ib platelet subunit beta)
- GPR101 (G protein-coupled receptor 101)
- HERC1 (HECT and RLD domain containing E3 ubiquitin protein ligase family member 1)
- HIRA (histone cell cycle regulator)
- HNRNPK (heterogeneous nuclear ribonucleoprotein K)
- HYLS1 (HYLS1 centriolar and ciliogenesis associated)
- INPP5E (inositol polyphosphate-5-phosphatase E)
- JMJD1C (jumonji domain containing 1C)
- KATNIP (katanin interacting protein)
- KIAA0586 (KIAA0586)
- KRAS (KRas proto-oncogene, GTPase)
- MAN1B1 (mannosidase alpha class 1B member 1)
- MAP2K1 (mitogen-activated protein kinase kinase 1)
- MAP2K2 (mitogen-activated protein kinase kinase 2)
- MED12 (mediator complex subunit 12)
- MGP (matrix Gla protein)
- MKS1 (MKS transition zone complex subunit 1)
- MMACHC (metabolism of cobalamin associated C)
- MOCS1 (molybdenum cofactor synthesis 1)
- MOCS2 (molybdenum cofactor synthesis 2)
- MTM1 (myotubularin 1)
- MYH7 (myosin heavy chain 7)
- NBAS (NBAS subunit of NRZ tethering complex)
- NFIX (nuclear factor I X)
- NHS (NHS actin remodeling regulator)
- NONO (non-POU domain containing octamer binding)
- NPHP1 (nephrocystin 1)
- NSDHL (NAD(P) dependent 3-beta-hydroxysteroid dehydrogenase NSDHL)
- NSUN2 (NOP2/Sun RNA methyltransferase 2)
- OCRL (OCRL inositol polyphosphate-5-phosphatase)
- OPHN1 (oligophrenin 1)
- OTUD6B (OTU deubiquitinase 6B)
- PHF8 (PHD finger protein 8)
- PIBF1 (progesterone immunomodulatory binding factor 1)
- POC1A (POC1 centriolar protein A)
- PQBP1 (polyglutamine binding protein 1)
- RAPSN (receptor associated protein of the synapse)
- RECQL4 (RecQ like helicase 4)
- RPGRIP1L (RPGRIP1 like)
- RREB1 (ras responsive element binding protein 1)
- RYR1 (ryanodine receptor 1)
- SATB2 (SATB homeobox 2)
- SEC24C (SEC24 homolog C, COPII component)
- SELENON (selenoprotein N)
- SETBP1 (SET binding protein 1)
- SETD2 (SET domain containing 2, histone lysine methyltransferase)
- SIN3A (SIN3 transcription regulator family member A)
- SIX1 (SIX homeobox 1)
- SLC12A6 (solute carrier family 12 member 6)
- SLC2A10 (solute carrier family 2 member 10)
- SLC6A8 (solute carrier family 6 member 8)
- SLC9A6 (solute carrier family 9 member A6)
- SNAP29 (synaptosome associated protein 29)
- TBX1 (T-box transcription factor 1)
- TCTN1 (tectonic family member 1)
- TCTN2 (tectonic family member 2)
- TMEM138 (transmembrane protein 138)
- TMEM216 (transmembrane protein 216)
- TMEM231 (transmembrane protein 231)
- TMEM237 (transmembrane protein 237)
- TMEM67 (transmembrane protein 67)
- TPM2 (tropomyosin 2)
- TPM3 (tropomyosin 3)
- UBE3B (ubiquitin protein ligase E3B)
- UFD1 (ubiquitin recognition factor in ER associated degradation 1)
- UPF3B (UPF3B regulator of nonsense mediated mRNA decay)
- XRCC4 (X-ray repair cross complementing 4)
- ZNF423 (zinc finger protein 423)

Gene list: Long face
